nucleosome assembly
Homo sapiens, Harmonizome dataset GO Biological Process Annotations 2015

The aggregation, arrangement and bonding together of a nucleosome, the beadlike structural units of eukaryotic chromatin composed of histones and DNA. (Gene Ontology, GO_0006334)

Link: http://amigo.geneontology.org/amigo/term/GO:0006334
Set type: biological process

Genes (96):
H1-0 CENPA CENPP MIS18A H2AX TSPYL2 RUVBL1 MACROH2A1 ANP32B NAP1L2 CENPM H2BC17 H1-1 NPM1 HMGB2 SETSIP H1-2 MACROH2A2 HIRA KAT6B H2BC1 HJURP H1-5 H2BC11 ATRX
RBBP7 DAXX CHAF1A SET H2BC21 KNL1 H1-8 NAP1L3 SHPRH CENPT OIP5 SOX9 H2BC9 H1-10 H2BC13 PADI4 H2BC26 TSPY2 MIS18BP1 NAP1L1 CENPQ BRD2 TSPY4 HP1BP3 H2BC3
H2BC12 HAT1 ASF1B H1-6 CENPC H1-4 IPO4 NAP1L5 H2BW1 TSPYL5 ASF1A STRA13 TSPYL4 RSF1 TSPYL6 CENPO SMARCA5 ITGB3BP H2BC5 CENPK H2BC14 CENPH NAP1L4 TSPYL1 CHAF1B
SMYD3 MCM2 TSPY8 CENPL H2BC18 NASP H2BC15 NAA60 H2AB1 RBBP4 H3-4 CENPW SART3 KAT6A UBN1 CABIN1 CENPI H1-3 CENPU CENPN H2BW2
